Compound: PD137326
Species: Homo sapiens
Database: Probes & Drugs

Targets (4):
- FGFR2 (fibroblast growth factor receptor 2): covalent; biochemical pActivity 8.44
- FGFR4 (fibroblast growth factor receptor 4): covalent; biochemical pActivity 7.1
- FGFR3 (fibroblast growth factor receptor 3): covalent; biochemical pActivity 7.69
- FGFR1 (fibroblast growth factor receptor 1): covalent; biochemical pActivity 8.91
